Organism: Mus musculus
Source: Enrichr library Allen Brain Atlas
Set type: genes expressed above or below the brain average in a brain structure
Resource: http://www.brain-map.org/

Up-regulated or higher (301):
St18, Myo1h, C4ORF33, Ccl24, Slc6a14, Fxyd3, Lpar1, Tekt4, Tmem127, Bace2, Kiss1r, Dusp4, Nphs1, Kcnh8, Pef1, Slc24a1, Septin10, Slc7a13, Epha1, Ulbp1, Amigo2, Tac2, Chrna3, Nprl3, Gpr55,
Slc10a2, Maoa, Aknad1, Timp3, Creg1, Crlf1, Tekt1, Lyrm4, Tceanc, Htatsf1, Dand5, Cys1, Gbx2, Glg1, Umps, Lrrc3b, Popdc2, Epha7, Nudt13, L1cam, Hes3, Nalcn, Catsper3, Il17d, Cfi,
Lhfpl2, Htr4, Mmp28, Dennd4c, Nlrc5, Cyb5d2, Or52l1, Syk, Grin2d, Capn13, Prdm11, Kcnj9, Plk5, C11ORF94, Bhlhe23, D5Ertd579e, Rfx6, Ralgapa2, Dnhd1, C1qb, Arhgap9, Pla2g4f, Ffar2, Tbc1d25, Spaca7,
Slc25a42, Pdzd11, Mau2, Id3, Erp27, Rfx3, CXORF66, Slc2a4, Plekhb1, Ppp1r3b, Mpi, Myom3, Ccdc97, Adgrd1, Plcb2, Trim11, Plekhg1, Ccna1, Cbln2, Smarcd1, Asb10, Bbx, Tnfrsf13c, Med13, Dtx3,
Rgma, Gpr151, Dctn2, Tex2, Tyw1, Rgs16, Pkib, Marchf9, Fbxl13, Glrx2, Ripk4, Klhl22, Mme, Wfikkn2, Abhd13, Prap1, Megf11, Pygl, Oprm1, Ssbp1, Mmp10, Prkcq, Socs3, Zfp628, Ccar1,
Cdc7, C11ORF88, Tbc1d10c, ZNF384, Kcnj11, Pou5f1, Gys2, Fshr, Pdxk, Lyst, Zpbp, Snx29, Brd1, Shisal1, F2r, ZNF726, C9ORF117, Prpf40b, Cxxc1, Wfdc5, Lin28b, Slc29a1, Or4m1, Scml4, Gpbp1,
Or6n1, Ddx41, Ttc27, Elfn1, Tlr9, Cda, Vangl1, Dcakd, Pip5k1a, Nr3c1, Dpf3, Mcub, Dcstamp, Pcdh18, C19ORF45, Dnajc9, Gnat2, Trpc6, Selenov, Ntng1, Rtp2, Hmgcll1, Rbpms2, Ly6g6c, Lhfpl3,
Carmil1, Prdm1, Mast4, Zpld1, Tnc, Pcdhb5, Lamc3, Ywhaq, Emg1, Spock3, Ccnl1, Slc25a41, Lin9, Myo3b, Krtdap, Dsg4, Slc39a11, Mgat4c, Cnmd, Kctd8, Chrnb3, Zbtb4, Brdt, Mib2, Fabp7,
Zfp423, ZNF23, Grem1, C19ORF18, Ctnnb1, Mbd6, Mpzl3, Cwf19l2, Slitrk6, Ppp1r11, Ms4a8a, Taok2, Plin1, Rasgrp3, Tmem176b, Scn3a, Cpd, Sema3d, Got1l1, Epha8, Prc1, Slc25a34, Pcgf5, Stk32b, Dcaf13,
Hjv, Arsj, Pcdha5, Ffar3, Dbx1, Cdhr5, Rasl10a, Amtn, Papss2, Lrrtm4, Alx3, Irx2, Axin2, Rbms3, Ttc36, Ctns, Adgrf5, Atxn7l2, Tcf21, Rnase9, Ubp1, Lypd6, Fzd7, Hip1r, Stag2,
Ywhag, Pigb, Ramp3, Selp, Rhbdl3, Npr2, Ift70b, Ptchd3, Mtnr1b, Npr1, Unc45b, Col15a1, Dusp23, Or4c3, Cbln4, Uchl3, Marchf11, Parvb, Hgd, Trim36, Ankrd1, Prox1, Tcf7l2, Gdpd4, Ptpdc1,
Fzd5, Zdhhc22, Nup98, Wif1, Clvs2, Btg4, Neil1, Mrpl33, Zfp579, Vgll2, Lrp6, Cdr2l, Hbegf, Mlf1, Rln1, Xrra1, Gli3, Stxbp6, Insl6, Lrrc46, Pdap1, Nek6, Gprc5a, Robo1, Chst10,
Mcts1

Down-regulated or lower (300):
Mrps2, Clip4, C6ORF201, ZNF454, Dhrs11, Adat2, Txndc8, Adam19, Amz1, Tfap2a, Hcn1, Osbpl6, Polr2b, Gdf2, Mmp11, Nsun5, Tlr8, Or5a1, Fbln5, Nuak1, Nipbl, Tex22, Etaa1, Atg10, Jak2,
Cdcp2, Cckar, Lcmt1, Etv6, Tut7, Arfip1, Tgfbrap1, Slco4a1, Rfc3, Zzef1, Mdc1, Kash5, Tmc2, Traf3ip3, Mpzl2, Aplf, Prelid3a, Caln1, Zbtb7c, MS4A6A, Lias, ZNF208, Exosc6, Zfp654, Tmem101,
Nop10, Col9a1, Pum1, Pparg, Otol1, Rab7b, LOC101929469, Ints7, Zmat5, Epx, Eif2a, Ankrd29, Mypn, Slc38a7, Dkkl1, Impg2, Vill, Sdcbp2, Zfp202, C8ORF4, Cth, Lsm2, Lgsn, Scn4a, Slc68a1,
Tmprss11e, ZNF184, Tnfrsf12a, Det1, Iapp, Slc33a1, Nlrp10, Tbxa2r, Slc10a7, Ccn5, Txnl4a, Crybb1, Slc26a8, Nras, Gnat1, Mrps35, Rab39a, Tcaf2, Stn1, Txlna, P4ha2, Sdf2l1, Gnpda2, Cby3, Med23,
Zfp580, Stat5b, Sbsn, Stk31, Il17rd, Acads, Prss12, Trh, Elovl3, Stc1, Zranb3, Spata16, Naa30, Prdm6, Crispld2, Sfrp1, Procr, Ccdc42, Pipox, Fgf20, Spon2, Sinhcaf, Adamtsl5, Trdn, Slc35b2,
Duoxa1, Metrnl, Yipf6, Ankrd49, Cxcl16, Prkci, MAGEA11, Mrpl12, Scn11a, Chpf, Lmx1b, Eny2, Timd4, Rnf185, Kcnip1, Eps8l3, Mrps12, Fbf1, Lipc, Hao1, Kcne2, Slc9a3, Rnf115, Pex11a, Acadl,
Il20rb, C10ORF10, Xpa, Sstr3, Gpt, Lgals2, Hadha, Art4, Bag2, Nqo2, Rarres1, Bik, Btn1a1, Inhbc, Ptgir, UGT2B10, Htra1, Galnt11, Cmtm3, Eif6, Kmt5c, Plbd1, Diablo, Pi15, Atp6v0a4,
Dph2, Adh7, Trappc2l, Pde11a, C5ORF22, Ankrd16, Adra2a, Kmo, Slc16a14, Bid, DAZ2, Galk1, Erbb2, Gnaz, Creb3l3, Nr1i3, Naa10, Zfp691, Nasp, C2ORF72, Dmp1, Sost, Ctf1, Faim, Kcnh3,
Ap4b1, Ankrd2, Entpd6, Ube2f, Idnk, Ccdc70, Slc28a2, Kcne5, Tas2r146-ps1, S100a5, Hydin, Arg1, Crp, Lypd4, Gtf2h2, Adm, Adrm1, Snrnp27, Sema5b, Wdfy4, Shisal2b, Slc16a8, Scyl3, Cfap263, Ptprt,
Cckbr, Fam149b, Melk, Bcr, Tmem140, Slc16a6, Gfus, Cd200r1, Parp3, Gstm5, Slc16a4, Muc6, Aldh1l2, Ezr, Tap2, C9ORF16, Meis2, Sms, Tmem218, Zg16, F2, Il18bp, Acadvl, Niban1, Pabpc1l,
Emd, Rax, Cntd1, Ccdc14, Krt7, Golt1a, Fat1, Mapkap1, Asb17, Foxp3, Krtcap2, Adam2, Sstr5, Tnn, Dnase2a, Treml1, Hesx1, Terf1, Proc, Atp6v1g3, Paics, Mapre1, Eif3b, Dcaf15, Ahsg,
Zcchc4, Rab19, Mageb5, Emilin2, Sgcd, Slc13a1, Gpr87, Mrpl32, Ropn1l, Sertad1, Sycn, Nfu1, Marchf2, Pla2g10, Mnx1, Nxph4, Rusc1, Rpp14, Zcwpw2, Crh, Mdfic, Csf3, Htr6, Lactb, Pafah2

Set: dorsofrontal pretectal nucleus
